Organism: Escherichia coli K-12
Source: Gene Ontology annotations
Aspect: biological process
Evidence codes: IDA direct assay

Genes annotated directly (1):
- minD (Z-ring positioning protein MinD): involved in, IDA PMID:38243117

GO term: intracellular mRNA localization
Any process in which mRNA is transported to, or maintained in, a specific location within the cell.
Identifier: GO:0008298
Synonyms: establishment and maintenance of intracellular RNA localization; intracellular mRNA localisation; mRNA localization, intracellular
Parent terms: is a RNA localization
